Organism: Gallus gallus
Source: Gene Ontology annotations
Aspect: biological process
Evidence codes: IBA biological aspect of ancestor; IEA electronic annotation

Genes annotated directly (3):
- C6: involved in, IBA; IEA
- C2: involved in, IEA; IBA
- C8B: involved in, IBA; IEA

Genes annotated directly: involved in, IEA (8):
CFI, COLEC11, C8G, C1S, A0A8V0X8L8, MASP2, C1R, PAMR1

Genes annotated directly: involved in, IBA (5):
- C4
- C4A
- C7
- C8A
- CFH

Further genes annotated to more specific terms (8):
- A0A8V0XEJ0
- A0A8V0XEJ5
- C1QA
- C5
- COLEC10 (collectin subfamily member 10)
- FCN2 (ficolin 2)
- MASP1 (mannan binding lectin serine peptidase 1)
- P01875

GO term: complement activation
Any process involved in the activation of any of the steps of the complement cascade, which allows for the direct killing of microbes, the disposal of immune complexes, and the regulation of other immune processes; the initial steps of complement activation involve one of three pathways, the classical pathway, the alternative pathway, and the lectin pathway, all of which lead to the terminal complement pathway.
Identifier: GO:0006956
Synonyms: complement cascade; complement response
Parent terms: is a immune effector process; is a activation of immune response; is a humoral immune response
Child terms with annotated genes: complement activation, lectin pathway (5); complement activation, classical pathway (5); complement activation, GZMK pathway (6)
